Bison bonasus: curated Gene Ontology annotations
Source: UniProt-GOA
Evidence codes: ISS sequence or structural similarity

cytochrome-c oxidase activity (molecular function, GO:0004129)
- MT-CO2 (Cytochrome c oxidase subunit 2): enables, ISS; contributes to, ISS

cytoplasm (cellular component, GO:0005737)
- SRY (Sex-determining region Y protein): located in, ISS

mitochondrial inner membrane (cellular component, GO:0005743)
- MT-CO2: located in, ISS
- MT-CYB (Cytochrome b): located in, ISS

nuclear speck (cellular component, GO:0016607)
- SRY: located in, ISS

nucleus (cellular component, GO:0005634)
- SRY: located in, ISS

respiratory chain complex IV (cellular component, GO:0045277)
- MT-CO2: part of, ISS
